mitochondrion-endoplasmic reticulum membrane tether activity
Homo sapiens, Gene Ontology annotations

The binding activity of a molecule that brings together a mitochondrial outer membrane and an ER membrane either via membrane lipid binding or by interacting with a mitochondrial outer membrane protein, to establish or maintain the localization of the mitochondrion.

Identifier: GO:0140474
Synonyms: endoplasmic reticulum-mitochondrion membrane adaptor activity; endoplasmic reticulum-mitochondrion membrane tether activity; ER-mitochondrion membrane adaptor activity; ER-mitochondrion membrane tether activity; mitochondrion-endoplasmic reticulum membrane adaptor activity; mitochondrion-ER membrane adaptor activity
Parent terms: is a endoplasmic reticulum-organelle membrane tether activity
Aspect: molecular function
Evidence codes: IDA direct assay; IEA electronic annotation

Genes annotated directly (2):
- PDZD8 (PDZ domain containing 8): enables, IDA PMID:29097544; IDA PMID:31818884; IDA PMID:32686675; IEA
- SELENON (selenoprotein N): enables, IEA
